Phenotype: stress resistance: increased (zinc dichloride) (part 1 of 2)
Species: Saccharomyces cerevisiae S288C
Database: Saccharomyces Genome Database phenotype annotations
Parent terms: is a stress resistance: increased

Genes whose perturbation gives this phenotype (510):
- AAH1: null, homozygous diploid, competitive growth, zinc deficiency PMID:22685415
- ABF2: null, homozygous diploid, competitive growth, zinc deficiency PMID:22685415
- ACF2: null, homozygous diploid, competitive growth, zinc deficiency PMID:22685415
- ACL4: null, homozygous diploid, competitive growth, zinc deficiency PMID:22685415
- ADD66: null, homozygous diploid, competitive growth, zinc deficiency PMID:22685415
- AEP1: null, homozygous diploid, competitive growth, zinc deficiency PMID:22685415
- AEP2: null, homozygous diploid, competitive growth, zinc deficiency PMID:22685415
- AEP3: null, homozygous diploid, competitive growth, zinc deficiency (increased tolerance to low zinc) PMID:22685415
- AFG3: null, homozygous diploid, competitive growth, zinc deficiency (increased tolerance to low zinc) PMID:22685415
- AIM10: null, homozygous diploid, competitive growth, zinc deficiency (increased tolerance to low zinc) PMID:22685415
- AIM22: null, homozygous diploid, competitive growth, zinc deficiency PMID:22685415
- AIM29: null, homozygous diploid, competitive growth, zinc deficiency PMID:22685415
- ALD6 (aldehyde dehydrogenase (NADP(+)) ALD6): null, homozygous diploid, competitive growth, zinc deficiency PMID:22685415
- ALF1: null, homozygous diploid, competitive growth, zinc deficiency PMID:22685415
- AMD1: null, homozygous diploid, competitive growth, zinc deficiency PMID:22685415
- APL1 (Apl1p): null, homozygous diploid, competitive growth, zinc deficiency PMID:22685415
- APQ13: null, homozygous diploid, competitive growth, zinc deficiency PMID:22685415
- ARC1: null, homozygous diploid, competitive growth, zinc deficiency PMID:22685415
- ASC1: null, homozygous diploid, competitive growth, zinc deficiency PMID:22685415
- ATG17: null, homozygous diploid, competitive growth, zinc deficiency PMID:22685415
- ATP15: null, homozygous diploid, competitive growth, zinc deficiency PMID:22685415
- ATP17: null, homozygous diploid, competitive growth, zinc deficiency PMID:22685415
- ATP22: null, homozygous diploid, competitive growth, zinc deficiency PMID:22685415
- ATP23: null, homozygous diploid, competitive growth, zinc deficiency PMID:22685415
- ATP25: null, homozygous diploid, competitive growth, zinc deficiency PMID:22685415
- ATP5: null, homozygous diploid, competitive growth, zinc deficiency (increased tolerance to low zinc) PMID:22685415
- ATP7: null, homozygous diploid, competitive growth, zinc deficiency (increased tolerance to low zinc) PMID:22685415
- ATS1 (Ats1p): null, homozygous diploid, competitive growth, zinc deficiency PMID:22685415
- BAT2: null, homozygous diploid, competitive growth, zinc deficiency PMID:22685415
- BEM4: null, homozygous diploid, competitive growth, zinc deficiency PMID:22685415
- BNI1: null, homozygous diploid, competitive growth, zinc deficiency PMID:22685415
- BRR1: null, homozygous diploid, competitive growth, zinc deficiency PMID:22685415
- BSD2: null, homozygous diploid, competitive growth, zinc deficiency PMID:22685415
- BUD14: null, homozygous diploid, competitive growth, zinc deficiency PMID:22685415
- BUD20: null, homozygous diploid, competitive growth, zinc deficiency PMID:22685415
- BUD21: null, homozygous diploid, competitive growth, zinc deficiency (increased tolerance to low zinc) PMID:22685415
- BUD22: null, homozygous diploid, competitive growth, zinc deficiency PMID:22685415
- BUD23: null, homozygous diploid, competitive growth, zinc deficiency PMID:22685415
- BUD26: null, homozygous diploid, competitive growth, zinc deficiency (increased tolerance to low zinc) PMID:22685415
- BUD27: null, homozygous diploid, competitive growth, zinc deficiency (increased tolerance to low zinc) PMID:22685415
- BUD28: null, homozygous diploid, competitive growth, zinc deficiency PMID:22685415
- BUD30: null, homozygous diploid, competitive growth, zinc deficiency PMID:22685415
- BUD31: null, homozygous diploid, competitive growth, zinc deficiency PMID:22685415
- CAF40: null, homozygous diploid, competitive growth, zinc deficiency PMID:22685415
- CAP1: null, homozygous diploid, competitive growth, zinc deficiency PMID:22685415
- CAT5: null, homozygous diploid, competitive growth, zinc deficiency PMID:22685415
- CBC2: null, homozygous diploid, competitive growth, zinc deficiency (increased tolerance to low zinc) PMID:22685415
- CCM1: null, homozygous diploid, competitive growth, zinc deficiency PMID:22685415
- CDC50: null, homozygous diploid, competitive growth, zinc deficiency PMID:22685415
- CHD1: null, homozygous diploid, competitive growth, zinc deficiency PMID:22685415
- CHO2: null, homozygous diploid, competitive growth, zinc deficiency PMID:22685415
- CKA2 (casein kinase 2 catalytic subunit CKA2): null, homozygous diploid, competitive growth, zinc deficiency PMID:22685415
- CKB1: null, homozygous diploid, competitive growth, zinc deficiency PMID:22685415
- CKB2: null, homozygous diploid, competitive growth, zinc deficiency PMID:22685415
- COQ4: null, homozygous diploid, competitive growth, zinc deficiency PMID:22685415
- COQ6: null, homozygous diploid, competitive growth, zinc deficiency PMID:22685415
- COQ9: null, homozygous diploid, competitive growth, zinc deficiency PMID:22685415
- COX15: null, homozygous diploid, competitive growth, zinc deficiency PMID:22685415
- COX23: null, homozygous diploid, competitive growth, zinc deficiency PMID:22685415
- COX6: null, homozygous diploid, competitive growth, zinc deficiency PMID:22685415
- CPR7: null, homozygous diploid, competitive growth, zinc deficiency (increased tolerance to low zinc) PMID:22685415
- CYT1: null, homozygous diploid, competitive growth, zinc deficiency (increased tolerance to low zinc) PMID:22685415
- DAS1: null, homozygous diploid, competitive growth, zinc deficiency PMID:22685415
- DAS2: null, homozygous diploid, competitive growth, zinc deficiency (increased tolerance to low zinc) PMID:22685415
- DBP7: null, homozygous diploid, competitive growth, zinc deficiency PMID:22685415
- DEG1: null, homozygous diploid, competitive growth, zinc deficiency (increased tolerance to low zinc) PMID:22685415
- DFG16: null, homozygous diploid, competitive growth, zinc deficiency PMID:22685415
- DHH1 (DExD/H-box ATP-dependent RNA helicase DHH1): null, homozygous diploid, competitive growth, zinc deficiency PMID:22685415
- DIA4: null, homozygous diploid, competitive growth, zinc deficiency (increased tolerance to low zinc) PMID:22685415
- DRS2: null, homozygous diploid, competitive growth, zinc deficiency PMID:22685415
- DSS1: null, homozygous diploid, competitive growth, zinc deficiency PMID:22685415
- DST1: null, homozygous diploid, competitive growth, zinc deficiency PMID:22685415
- EAF1 (Eaf1p): null, homozygous diploid, competitive growth, zinc deficiency (increased tolerance to low zinc) PMID:22685415
- EAF6: null, homozygous diploid, competitive growth, zinc deficiency PMID:22685415
- EFT2: null, homozygous diploid, competitive growth, zinc deficiency PMID:22685415
- EGD1: null, homozygous diploid, competitive growth, zinc deficiency PMID:22685415
- EGD2: null, homozygous diploid, competitive growth, zinc deficiency PMID:22685415
- ELP2: null, homozygous diploid, competitive growth, zinc deficiency PMID:22685415
- ELP3: null, homozygous diploid, competitive growth, zinc deficiency PMID:22685415
- ELP4 (Elongator subunit ELP4): null, homozygous diploid, competitive growth, zinc deficiency PMID:22685415
- ELP6: null, homozygous diploid, competitive growth, zinc deficiency PMID:22685415
- EMI1 (Emi1p): null, homozygous diploid, competitive growth, zinc deficiency PMID:22685415
- EMI2: null, homozygous diploid, competitive growth, zinc deficiency PMID:22685415
- ENV9: null, homozygous diploid, competitive growth, zinc deficiency PMID:22685415
- EPS1: null, homozygous diploid, competitive growth, zinc deficiency PMID:22685415
- ETR1 (enoyl-): null, homozygous diploid, competitive growth, zinc deficiency (increased tolerance to low zinc) PMID:22685415
- EXO5: null, homozygous diploid, competitive growth, zinc deficiency (increased tolerance to low zinc) PMID:22685415
- FAP1: null, homozygous diploid, competitive growth, zinc deficiency PMID:22685415
- FEN2: null, homozygous diploid, competitive growth, zinc deficiency PMID:22685415
- FET3: null, homozygous diploid, competitive growth, zinc deficiency PMID:22685415
- FIS1: null, homozygous diploid, competitive growth, zinc deficiency PMID:22685415
- FMC1: null, homozygous diploid, competitive growth, zinc deficiency PMID:22685415
- FRE1 (ferric/cupric-chelate reductase): null, homozygous diploid, competitive growth, zinc deficiency PMID:22685415
- FSF1: null, homozygous diploid, competitive growth, zinc deficiency PMID:22685415
- FTR1: null, homozygous diploid, competitive growth, zinc deficiency PMID:22685415
- FYV1: null, homozygous diploid, competitive growth, zinc deficiency PMID:22685415
- FYV12: null, homozygous diploid, competitive growth, zinc deficiency (increased tolerance to low zinc) PMID:22685415
- FYV4 (mitochondrial 37S ribosomal protein mS41 FYV4): null, homozygous diploid, competitive growth, zinc deficiency PMID:22685415
- FYV5: null, homozygous diploid, competitive growth, zinc deficiency PMID:22685415
- FYV7: null, homozygous diploid, competitive growth, zinc deficiency (increased tolerance to low zinc) PMID:22685415
- GCN20: null, homozygous diploid, competitive growth, zinc deficiency PMID:22685415
- GCN3: null, homozygous diploid, competitive growth, zinc deficiency PMID:22685415
- GCR2: null, homozygous diploid, competitive growth, zinc deficiency PMID:22685415
- GCV3 (glycine decarboxylase subunit H): null, homozygous diploid, competitive growth, zinc deficiency PMID:22685415
- GDH1: null, homozygous diploid, competitive growth, zinc deficiency PMID:22685415
- GDS1: null, homozygous diploid, competitive growth, zinc deficiency PMID:22685415
- GEF1: null, homozygous diploid, competitive growth, zinc deficiency PMID:22685415
- GEP3: null, homozygous diploid, competitive growth, zinc deficiency (increased tolerance to low zinc) PMID:22685415
- GEP4: null, homozygous diploid, competitive growth, zinc deficiency PMID:22685415
- GEP5: null, homozygous diploid, competitive growth, zinc deficiency PMID:22685415
- GGC1: null, homozygous diploid, competitive growth, zinc deficiency PMID:22685415
- GLN3: null, homozygous diploid, competitive growth, zinc deficiency PMID:22685415
- GPP1: null, homozygous diploid, competitive growth, zinc deficiency (increased tolerance to low zinc) PMID:22685415
- GRX4: null, homozygous diploid, competitive growth, zinc deficiency PMID:22685415
- GTF1: null, homozygous diploid, competitive growth, zinc deficiency (increased tolerance to low zinc) PMID:22685415
- GTR1: null, homozygous diploid, competitive growth, zinc deficiency PMID:22685415
- GTR2: null, homozygous diploid, competitive growth, zinc deficiency PMID:22685415
- GUF1: null, homozygous diploid, competitive growth, zinc deficiency PMID:22685415
- GVP36: null, homozygous diploid, competitive growth, zinc deficiency PMID:22685415
- HAP5: null, homozygous diploid, competitive growth, zinc deficiency PMID:22685415
- HBS1: null, homozygous diploid, competitive growth, zinc deficiency PMID:22685415
- HCR1: null, homozygous diploid, competitive growth, zinc deficiency (increased tolerance to low zinc) PMID:22685415
- HER2: null, homozygous diploid, competitive growth, zinc deficiency (increased tolerance to low zinc) PMID:22685415
- HGH1: null, homozygous diploid, competitive growth, zinc deficiency PMID:22685415
- HIT1 (Hit1p): null, homozygous diploid, competitive growth, zinc deficiency PMID:22685415
- HMI1: null, homozygous diploid, competitive growth, zinc deficiency PMID:22685415
- HMO1 (Hmo1p): null, homozygous diploid, competitive growth, zinc deficiency (increased tolerance to low zinc) PMID:22685415
- HPM1: null, homozygous diploid, competitive growth, zinc deficiency (increased tolerance to low zinc) PMID:22685415
- HRD3: null, homozygous diploid, competitive growth, zinc deficiency PMID:22685415
- HSM3: null, homozygous diploid, competitive growth, zinc deficiency PMID:22685415
- HSP150: null, homozygous diploid, competitive growth, zinc deficiency PMID:22685415
- HST1: null, homozygous diploid, competitive growth, zinc deficiency PMID:22685415
- HTD2: null, homozygous diploid, competitive growth, zinc deficiency (increased tolerance to low zinc) PMID:22685415
- HXK2: null, homozygous diploid, competitive growth, zinc deficiency PMID:22685415
- ICT1: null, homozygous diploid, competitive growth, zinc deficiency PMID:22685415
- IDH2: null, homozygous diploid, competitive growth, zinc deficiency PMID:22685415
- IES2: null, homozygous diploid, competitive growth, zinc deficiency PMID:22685415
- IES3: null, homozygous diploid, competitive growth, zinc deficiency PMID:22685415
- IFM1: null, homozygous diploid, competitive growth, zinc deficiency (increased tolerance to low zinc) PMID:22685415
- IKI3: null, homozygous diploid, competitive growth, zinc deficiency PMID:22685415
- ILM1: null, homozygous diploid, competitive growth, zinc deficiency (increased tolerance to low zinc) PMID:22685415
- INA17: null, homozygous diploid, competitive growth, zinc deficiency PMID:22685415
- INO2 (Ino2p): null, homozygous diploid, competitive growth, zinc deficiency PMID:22685415
- INO4 (Ino4p): null, homozygous diploid, competitive growth, zinc deficiency PMID:22685415
- IRC13: null, homozygous diploid, competitive growth, zinc deficiency PMID:22685415
- IRC14: null, homozygous diploid, competitive growth, zinc deficiency PMID:22685415
- IRC19: null, homozygous diploid, competitive growth, zinc deficiency (increased tolerance to low zinc) PMID:22685415
- IRC25: null, homozygous diploid, competitive growth, zinc deficiency PMID:22685415
- IRC3: null, homozygous diploid, competitive growth, zinc deficiency PMID:22685415
- ISA1 (Fe-binding Fe/S cluster assembly protein ISA1): null, homozygous diploid, competitive growth, zinc deficiency PMID:22685415
- ISA2: null, homozygous diploid, competitive growth, zinc deficiency PMID:22685415
- ISR1: null, homozygous diploid, competitive growth, zinc deficiency PMID:22685415
- IST3: null, homozygous diploid, competitive growth, zinc deficiency PMID:22685415
- JJJ1 (Jjj1p): null, homozygous diploid, competitive growth, zinc deficiency PMID:22685415
- KAP120 (karyopherin KAP120): null, homozygous diploid, competitive growth, zinc deficiency (increased tolerance to low zinc) PMID:22685415
- KAP123 (karyopherin KAP123): null, homozygous diploid, competitive growth, zinc deficiency PMID:22685415
- KTI12: null, homozygous diploid, competitive growth, zinc deficiency PMID:22685415
- LAS21: null, homozygous diploid, competitive growth, zinc deficiency PMID:22685415
- LAT1: null, homozygous diploid, competitive growth, zinc deficiency PMID:22685415
- LCB3: null, homozygous diploid, competitive growth, zinc deficiency PMID:22685415
- LEA1: null, homozygous diploid, competitive growth, zinc deficiency PMID:22685415
- LIP2 (lipoyl(octanoyl) transferase LIP2): null, homozygous diploid, competitive growth, zinc deficiency PMID:22685415
- LIP5: null, homozygous diploid, competitive growth, zinc deficiency PMID:22685415
- LOC1 (Loc1p): null, homozygous diploid, competitive growth, zinc deficiency (increased tolerance to low zinc) PMID:22685415
- LPD1: null, homozygous diploid, competitive growth, zinc deficiency PMID:22685415
- LRP1: null, homozygous diploid, competitive growth, zinc deficiency PMID:22685415
- LSM1: null, homozygous diploid, competitive growth, zinc deficiency PMID:22685415
- MAK3: null, homozygous diploid, competitive growth, zinc deficiency PMID:22685415
- MBP1: null, homozygous diploid, competitive growth, zinc deficiency PMID:22685415
- MCT1: null, homozygous diploid, competitive growth, zinc deficiency PMID:22685415
- MDJ1: null, homozygous diploid, competitive growth, zinc deficiency (increased tolerance to low zinc) PMID:22685415
- MDL2: null, homozygous diploid, competitive growth, zinc deficiency PMID:22685415
- MDM12: null, homozygous diploid, competitive growth, zinc deficiency PMID:22685415
- MDM30: null, homozygous diploid, competitive growth, zinc deficiency PMID:22685415
- MDM31: null, homozygous diploid, competitive growth, zinc deficiency PMID:22685415
- MDM34: null, homozygous diploid, competitive growth, zinc deficiency (increased tolerance to low zinc) PMID:22685415
- MED1: null, homozygous diploid, competitive growth, zinc deficiency PMID:22685415
- MEF1: null, homozygous diploid, competitive growth, zinc deficiency (increased tolerance to low zinc) PMID:22685415
- MEF2: null, homozygous diploid, competitive growth, zinc deficiency PMID:22685415
- MEH1 (Meh1p): null, homozygous diploid, competitive growth, zinc deficiency PMID:22685415
- MET7: null, homozygous diploid, competitive growth, zinc deficiency PMID:22685415
- MGA2: null, homozygous diploid, competitive growth, zinc deficiency PMID:22685415
- MGM1: null, homozygous diploid, competitive growth, zinc deficiency (increased tolerance to low zinc) PMID:22685415
- MHR1: null, homozygous diploid, competitive growth, zinc deficiency PMID:22685415
- MIG1: null, homozygous diploid, competitive growth, zinc deficiency PMID:22685415
- MIH1: null, homozygous diploid, competitive growth, zinc deficiency PMID:22685415
- MIP1: null, homozygous diploid, competitive growth, zinc deficiency PMID:22685415
- MMM1: null, homozygous diploid, competitive growth, zinc deficiency PMID:22685415
- MOD5 (tRNA dimethylallyltransferase): null, homozygous diploid, competitive growth, zinc deficiency PMID:22685415
- MPC1: null, homozygous diploid, competitive growth, zinc deficiency PMID:22685415
- MPC2: null, homozygous diploid, competitive growth, zinc deficiency PMID:22685415
- MRF1: null, homozygous diploid, competitive growth, zinc deficiency PMID:22685415
- MRH4: null, homozygous diploid, competitive growth, zinc deficiency (increased tolerance to low zinc) PMID:22685415
- MRM1 (Mrm1p): null, homozygous diploid, competitive growth, zinc deficiency (increased tolerance to low zinc) PMID:22685415
- MRM2: null, homozygous diploid, competitive growth, zinc deficiency PMID:22685415
- MRP1: null, homozygous diploid, competitive growth, zinc deficiency (increased tolerance to low zinc) PMID:22685415
- MRP17: null, homozygous diploid, competitive growth, zinc deficiency PMID:22685415
- MRP2 (mitochondrial 37S ribosomal protein uS14m MRP2): null, homozygous diploid, competitive growth, zinc deficiency PMID:22685415
- MRP20: null, homozygous diploid, competitive growth, zinc deficiency PMID:22685415
- MRP21: null, homozygous diploid, competitive growth, zinc deficiency (increased tolerance to low zinc) PMID:22685415
- MRP51: null, homozygous diploid, competitive growth, zinc deficiency (increased tolerance to low zinc) PMID:22685415
- MRP7: null, homozygous diploid, competitive growth, zinc deficiency PMID:22685415
- MRPL10: null, homozygous diploid, competitive growth, zinc deficiency (increased tolerance to low zinc) PMID:22685415
- MRPL11: null, homozygous diploid, competitive growth, zinc deficiency (increased tolerance to low zinc) PMID:22685415
- MRPL16: null, homozygous diploid, competitive growth, zinc deficiency (increased tolerance to low zinc) PMID:22685415
- MRPL17: null, homozygous diploid, competitive growth, zinc deficiency PMID:22685415
- MRPL20: null, homozygous diploid, competitive growth, zinc deficiency (increased tolerance to low zinc) PMID:22685415
- MRPL22 (mitochondrial 54S ribosomal protein uL22m MRPL22): null, homozygous diploid, competitive growth, zinc deficiency PMID:22685415
- MRPL23: null, homozygous diploid, competitive growth, zinc deficiency PMID:22685415
- MRPL24: null, homozygous diploid, competitive growth, zinc deficiency (increased tolerance to low zinc) PMID:22685415
- MRPL25: null, homozygous diploid, competitive growth, zinc deficiency PMID:22685415
- MRPL28: null, homozygous diploid, competitive growth, zinc deficiency PMID:22685415
- MRPL31: null, homozygous diploid, competitive growth, zinc deficiency (increased tolerance to low zinc) PMID:22685415
- MRPL35: null, homozygous diploid, competitive growth, zinc deficiency PMID:22685415
- MRPL37: null, homozygous diploid, competitive growth, zinc deficiency (increased tolerance to low zinc) PMID:22685415
- MRPL38: null, homozygous diploid, competitive growth, zinc deficiency PMID:22685415
- MRPL4: null, homozygous diploid, competitive growth, zinc deficiency PMID:22685415
- MRPL40: null, homozygous diploid, competitive growth, zinc deficiency PMID:22685415
- MRPL51: null, homozygous diploid, competitive growth, zinc deficiency PMID:22685415
- MRPL6: null, homozygous diploid, competitive growth, zinc deficiency PMID:22685415
- MRPL7: null, homozygous diploid, competitive growth, zinc deficiency PMID:22685415
- MRPL8: null, homozygous diploid, competitive growth, zinc deficiency PMID:22685415
- MRPL9: null, homozygous diploid, competitive growth, zinc deficiency PMID:22685415
- MRPS12: null, homozygous diploid, competitive growth, zinc deficiency PMID:22685415
- MRPS17: null, homozygous diploid, competitive growth, zinc deficiency PMID:22685415
- MRPS28: null, homozygous diploid, competitive growth, zinc deficiency (increased tolerance to low zinc) PMID:22685415
- MRPS35: null, homozygous diploid, competitive growth, zinc deficiency PMID:22685415
- MRS3: null, homozygous diploid, competitive growth, zinc deficiency PMID:22685415
- MRT4: null, homozygous diploid, competitive growth, zinc deficiency PMID:22685415
- MRX1: null, homozygous diploid, competitive growth, zinc deficiency (increased tolerance to low zinc) PMID:22685415
- MRX14: null, homozygous diploid, competitive growth, zinc deficiency (increased tolerance to low zinc) PMID:22685415
- MSC1: null, homozygous diploid, competitive growth, zinc deficiency PMID:22685415
- MSD1: null, homozygous diploid, competitive growth, zinc deficiency PMID:22685415
- MSF1: null, homozygous diploid, competitive growth, zinc deficiency PMID:22685415
- MSH1: null, homozygous diploid, competitive growth, zinc deficiency PMID:22685415
- MSS116: null, homozygous diploid, competitive growth, zinc deficiency PMID:22685415
- MSW1: null, homozygous diploid, competitive growth, zinc deficiency (increased tolerance to low zinc) PMID:22685415
- MSY1: null, homozygous diploid, competitive growth, zinc deficiency PMID:22685415
- MTC7: null, homozygous diploid, competitive growth, zinc deficiency (increased tolerance to low zinc) PMID:22685415
- MTF1: null, homozygous diploid, competitive growth, zinc deficiency PMID:22685415
- MTF2: null, homozygous diploid, competitive growth, zinc deficiency (increased tolerance to low zinc) PMID:22685415
- MTG1: null, homozygous diploid, competitive growth, zinc deficiency (increased tolerance to low zinc) PMID:22685415
- MTM1: null, homozygous diploid, competitive growth, zinc deficiency PMID:22685415
- MTQ2: null, homozygous diploid, competitive growth, zinc deficiency (increased tolerance to low zinc) PMID:22685415
- MUB1: null, homozygous diploid, competitive growth, zinc deficiency PMID:22685415
- MUD2: null, homozygous diploid, competitive growth, zinc deficiency PMID:22685415
- MVB12 (ubiquitin-binding ESCRT-I subunit protein MVB12): null, homozygous diploid, competitive growth, zinc deficiency PMID:22685415
- MYG1: null, homozygous diploid, competitive growth, zinc deficiency PMID:22685415
- NAM2: null, homozygous diploid, competitive growth, zinc deficiency (increased tolerance to low zinc) PMID:22685415
- NAT3: null, homozygous diploid, competitive growth, zinc deficiency PMID:22685415
- NCL1: null, homozygous diploid, competitive growth, zinc deficiency PMID:22685415
- NCS2: null, homozygous diploid, competitive growth, zinc deficiency PMID:22685415
- NEW1: null, homozygous diploid, competitive growth, zinc deficiency PMID:22685415
